Organism: Rattus norvegicus
Source: Rat Genome Database disease ontology annotations
Evidence codes: ISO sequence orthology

Genes annotated directly (5):
- A2m (alpha-2-macroglobulin): treatment, ISO PMID:10848441
- Pdgfb (platelet derived growth factor subunit B): ISO PMID:19799585
- Cat (catalase): ISO PMID:24092995
- Flt1 (Fms related receptor tyrosine kinase 1): ISO PMID:23853629
- Map3k8 (mitogen-activated protein kinase kinase kinase 8): ISO PMID:28724746

Further genes annotated to more specific terms (1):
Pdgfrb

Disease: background diabetic retinopathy
This is the earliest stage of diabetic retinopathy, which involves damaged blood vessels in the retina beginning to leak extra fluid and small amounts of blood into the eye.
Identifier: DOID:13208
Synonyms: BDR; non proliferative diabetic retinopathy; nonproliferative diabetic retinopathy; NPDR
Parent terms: is a diabetic retinopathy
Child terms with annotated genes: severe nonproliferative diabetic retinopathy (1)
